positive regulation of anterograde dense core granule transport
Homo sapiens, Gene Ontology annotations

Any process that activates or increases the frequency, rate or extent of anterograde dense core granule transport.

Identifier: GO:1901953
Synonyms: up regulation of anterograde dense core granule transport; up-regulation of anterograde dense core granule transport; upregulation of anterograde dense core granule transport
Parent terms: is a positive regulation of vesicle transport along microtubule; is a regulation of anterograde dense core granule transport; is a positive regulation of dense core granule transport
Regulates: positively regulates anterograde neuronal dense core vesicle transport
Aspect: biological process
Evidence codes: ISS sequence or structural similarity

Genes annotated directly (2):
- MAP2 (microtubule associated protein 2): involved in, ISS (occurs in sensory neuron of dorsal root ganglion; occurs in axon hillock; occurs in hippocampal neuron; occurs in axon initial segment)
- TRIM46 (tripartite motif containing 46): involved in, ISS (occurs in sensory neuron of dorsal root ganglion)
